PJA2
Homo sapiens, miEAA, NPInter mature

microRNAs (163):
hsa-miR-424-5p, hsa-miR-1252-5p, hsa-miR-374b-3p, hsa-miR-302a-3p, hsa-miR-129-5p, hsa-miR-504-5p, hsa-miR-762, hsa-miR-4292, hsa-miR-4272, hsa-miR-190a-5p, hsa-miR-429, hsa-miR-3129-5p, hsa-miR-369-3p, hsa-miR-603, hsa-miR-543, hsa-miR-100-3p, hsa-miR-199a-3p, hsa-miR-181d-5p, hsa-miR-3133, hsa-miR-1324, hsa-miR-3074-3p, hsa-miR-374a-3p, hsa-miR-3194-5p, hsa-miR-31-3p, hsa-miR-126-3p,
hsa-miR-655-3p, hsa-miR-18b-5p, hsa-miR-18a-3p, hsa-miR-410-3p, hsa-miR-10b-3p, hsa-miR-491-3p, hsa-miR-200c-3p, hsa-miR-34b-3p, hsa-miR-548u, hsa-miR-212-3p, hsa-miR-4257, hsa-miR-338-3p, hsa-miR-1285-3p, hsa-miR-190b-5p, hsa-miR-557, hsa-miR-4262, hsa-miR-367-3p, hsa-miR-664a-3p, hsa-miR-141-3p, hsa-miR-3145-3p, hsa-miR-29a-3p, hsa-miR-92a-1-5p, hsa-miR-25-3p, hsa-miR-195-3p, hsa-miR-874-3p,
hsa-miR-488-3p, hsa-miR-3170, hsa-miR-3119, hsa-miR-548x-3p, hsa-miR-660-5p, hsa-miR-891b, hsa-miR-452-3p, hsa-miR-544a, hsa-miR-4326, hsa-miR-518a-3p, hsa-miR-483-3p, hsa-miR-214-5p, hsa-miR-1179, hsa-miR-139-3p, hsa-miR-612, hsa-miR-656-3p, hsa-miR-4310, hsa-miR-507, hsa-miR-15b-5p, hsa-miR-450b-3p, hsa-miR-337-3p, hsa-miR-3182, hsa-miR-4291, hsa-miR-503-3p, hsa-miR-3123,
hsa-miR-300, hsa-miR-193b-3p, hsa-miR-302c-3p, hsa-miR-489-3p, hsa-miR-32-3p, hsa-miR-10a-3p, hsa-miR-379-3p, hsa-miR-106a-3p, hsa-miR-590-3p, hsa-miR-598-3p, hsa-miR-129-2-3p, hsa-miR-147a, hsa-miR-3140-3p, hsa-miR-3161, hsa-miR-573, hsa-miR-199b-3p, hsa-miR-186-3p, hsa-miR-644a, hsa-miR-2054, hsa-miR-3065-3p, hsa-miR-19a-3p, hsa-miR-3121-3p, hsa-miR-4307, hsa-miR-200a-3p, hsa-miR-135a-5p,
hsa-miR-1202, hsa-miR-27a-3p, hsa-miR-33b-3p, hsa-miR-570-3p, hsa-miR-466, hsa-miR-1183, hsa-miR-4323, hsa-miR-21-3p, hsa-miR-23b-3p, hsa-miR-1279, hsa-miR-92b-3p, hsa-miR-33a-3p, hsa-miR-2276-3p, hsa-miR-1278, hsa-miR-2052, hsa-miR-597-5p, hsa-miR-181a-3p, hsa-miR-421, hsa-miR-130a-3p, hsa-miR-214-3p, hsa-miR-497-3p, hsa-miR-1914-3p, hsa-miR-631, hsa-miR-891a-5p, hsa-miR-363-3p,
hsa-miR-3154, hsa-miR-2114-3p, hsa-miR-499a-3p, hsa-miR-4735-5p, hsa-miR-514b-3p, hsa-miR-144-3p, hsa-miR-944, hsa-miR-200b-3p, hsa-miR-181c-3p, hsa-miR-132-3p, hsa-miR-4289, hsa-miR-505-3p, hsa-miR-23a-3p, hsa-miR-376c-3p, hsa-miR-527, hsa-miR-19b-1-5p, hsa-miR-4282, hsa-miR-323a-3p, hsa-miR-548p, hsa-miR-224-3p, hsa-miR-361-3p, hsa-miR-135b-3p, hsa-miR-520d-3p, hsa-miR-218-1-3p, hsa-miR-514a-3p,
hsa-miR-661, hsa-miR-619-3p, hsa-miR-3146, hsa-miR-101-3p, hsa-miR-885-3p, hsa-miR-181b-5p, hsa-miR-486-3p, hsa-miR-524-3p, hsa-miR-539-5p, hsa-miR-448, hsa-miR-381-3p, hsa-miR-16-1-3p, hsa-miR-1305
